Organism: Homo sapiens
Source: Harmonizome dataset TISSUES Text-mining Tissue Protein Expression Evidence Scores
Set type: tissue
Association: protein-tissue associations from automated text-mining of biomedical literature
Measurement: association by text-mining

Genes (1406):
CASP8, CASP3, LCK, ANXA5, IL2, FASLG, CD4, DCK, FADD, TNFSF10, FPGS, DHFR, CASP9, TP53, TYMS, PARP1, NFAT5, PLCG1, JUN, BAX, BCL2L1, ERVW-1, CD247, TAT, FYN,
TNF, SRC, IL2RA, NFKBIA, AKT1, CDA, LCP2, CD19, GRB2, ITGA4, CBL, CD7, ASRGL1, BCL2, XIAP, PTPN11, PTPA, DNTT, CD69, DGUOK, IFNA1, CASP10, TFRC, TOM1, FN1,
REL, ITGA5, VCAM1, VAV1, ICAM1, ABCB1, CD5, CASP2, GART, PTPRD, CCR5, PTPN12, CCND3, CASP6, CXCL12, CHL1, CDK2, MAPK8, TOP1, PNP, SYK, TMEM132D, ABL1, LAT, AIFM1,
IGHV3-30, ADA, CARD17P, SPN, TRAC, ACOT1, SATB1, PRF1, TXN, CD2, GZMB, HSP90AB1, CD58, PSMB5, CD34, UHRF1, CTPS2, CD81, APOBEC3G, BCR, DIABLO, ITK, BCL11B, ASNS, PPIA,
TNFRSF10B, RELA, CASP7, CD3G, CCNB1, BCL2L11, APAF1, TF, HDAC9, CDK4, FOS, ATL2, INPP5D, PRKDC, DTYMK, BTK, CFLAR, MDM2, CD59, CDKN2A, CD1A, SLC29A1, PTPN3, EVPL, DNMT1,
NR3C1, C1GALT1C1, TNFRSF1A, HRAS, CREB1, BIRC5, CD80, CRKL, HLA-A, PAK2, CD9, ITGAL, H2AX, CD28, CD22, MTAP, ATM, CXCR4, MYC, CSF2, CDKN1A, AKAP8, JAK3, ATIC, CALM3,
CALM2, STAT1, CALM1, IMPDH1, PDE6D, TAL1, ETS1, FASTK, HSP90AA1, DCTD, NT5E, CD47, TNFSF13B, ETV6, MTOR, PTEN, CD53, NUCLEOLIN, CD44, IL1B, TMEM123, NPM1, IL1A, LYN, MYB,
TPMT, TK1, IL4, CCNT1, BID, SMPD2, GSTA3, DHX32, JUND, GSTA4, GSTA2, ICAM3, UGCG, HLA-B, ABCC3, GSTA1, NFKBIB, HLCS, EIF3M, B2M, DNMT3B, RIPK1, TCF3, CRK, FKBP1A,
ZNF43, LMNB1, HSPA4, CACNA2D4, CYTH1, CAT, DDX51, SELL, CDK6, GGH, RNASEL, GAPDH, SMPD1, STAT5A, CD82, CD40, SLC35G1, CDKN2B, CCR9, CD38, KNTC1, ZFAT, CDK1, DPP4, RASGRP1,
BPIFC, ACTG1, BIRC2, LTA, STIM1, LGALS1, TLX3, MCRIP2, STAT3, BIRC3, C6orf120, JAK1, RUNX1, IKBKB, CD40LG, SF3A3, PREB, PRDX5, OR10A4, NCAM1, PLEK, ARHGAP44, CDC25C, TMEM11, IKZF1,
BCAR1, SRSF7, CD86, CD55, CCL25, SIT1, TOP2B, SERPINH1, LPO, DAXX, EZR, FBXO6, H4C3, H4C2, H4C1, H4C6, H4C5, H4C4, H4C12, H4C11, H4C9, H4C8, H4C15, H4C14, IL2RG,
H4C13, H4C16, CTPS1, IMPDH2, TLX1, HDAC1, TRIM39, FOLR1, CAST, GNG8, FUT7, EGR1, TRIM5, ACTB, ECHDC3, KMT2A, TNFRSF10A, BRD4, TSPO, CNOT9, VPS50, B3GAT1, GADD45GIP1, CXCR1, SKAP1,
WAS, PAX5, GLB1, FOLR2, COLGALT1, SOD2, TYK2, PRR5L, TOP3A, FAF1, IFNGR2, HTRA2, RB1, JAK2, DNAH8, DRG2, OAT, CADM1, NBPF9, NBPF15, CENPV, TAPT1, NFATC2, GZMA, POLR2J,
SELE, WDR82, CDK9, CD33, KHDRBS1, ETS2, NBPF10, GRAP2, PCDHGA12, STYK1, HSPA8, MOGS, DHODH, KLRK1, FUT4, PTPRC, METTL9, ULBP2, CD226, SLC5A6, IER2, MAPK3, MSRB2, TMPO, CD6,
RAC3, CD276, NKX2-5, RAC1, TGFB1, SGMS1, EIF4E, CD63, CHEK1, ZNF708, NOTCH1, GNLY, H3-7, CR2, LGALS4, EIF4G1, H3-3B, H3-3A, TERT, ANXA1, PRKCB, RAB3IP, ARHGDIA, ORAI1, IGF1R,
CTRL, AMBP, ADK, IRF2, EEF1A1, GZMH, MAPK14, PTPN1, ULBP3, RPS6KB1, ABCA2, HEXIM2, MME, ATR, CHERP, ITGA2, ABCC1, SRSF1, DECR1, ALB, DNMT3A, LGALS9, CDKN1B, PPP3CA, GLIS2,
DNTTIP1, PAFAH2, CXCL8, PTS, AVEN, ZNF18, EXOC4, STRN3, CNTN2, TYMP, APBB1IP, ZHX2, HRG, CSN1S1, GLRX, XRCC6, GATA3, ITGB2, HPRT1, CD79B, PPP1R10P1, BACH2, POU2F1, CCND2, CCKBR,
RCSD1, FCER2, SLC29A2, MSH2, PPP1CA, ITPR1, CCND1, IFNB1, LYNX1, SERPINB9, NUP88, PPP6C, RPL38, CD1B, FBXO10, CCL3L1, GADD45A, SPHK2, MSN, LMO2, PPP2CA, CCL3, PPP5C, ACP3, PPP3CC,
KCNN2, EIF4G3, CABS1, TUBA1A, PTK7, RPS11, MNX1, SELPLG, PPP2CB, POU2F2, DPP8, KLRC3, CD3D, BST2, ADCY2, GLIPR1, USP16, TNFSF8, VIL1, ZNF33A, PCNA, IL3, PRIM1, GAB2, PPEF1,
ASB1, RAG2, AFF1, PPP1CB, IL7, IL16, PWP1, ABCG2, MPO, PRKD2, CD37, FLT3, NUDT1, IGHD3-10, PPP3CB, ZBTB16, MZF1, MMP2, ADAM28, MX2, ADAM15, RNASE1, PNO1, PLK1, LAT2,
LEF1, CANX, VTCN1, CTSS, U2AF2, HCFC1, C1GALT1, BECN1, EDC4, CDC42, PPP3R1, HS6ST3, ESRRA, PPP1CC, CAPN2, NFYA, HLA-C, MSRA, YY1, RO60, UBE3B, NUMA1, POLR2F, RAC2, IL10,
CALR, F2, RDX, P4HB, GHITM, PRKCA, IL6, PALM2AKAP2, PTPN6, H2AC14, H2AC7, ARV1, H2AC12, H2AJ, PMAIP1, AATF, LY6H, MACROH2A2, SRGN, H2AC17, H2AB1, H2AB2, H2AZ2, EIF2AK4, GRAP,
H2AC11, ATP2A3, MGAM, ZNF16, H2AC8, H2AC4, TXK, ULBP1, ITPR3, TCERG1, RHBDD1, MAPK1, TRAF3, CDKN2D, SH2B3, EIF4EBP1, CREBBP, SPIB, BIRC7, GIMAP5, MCM6, ATRIP, ST6GALNAC4, PPP4C, GBGT1,
PLD3, LUC7L3, PPIB, BLNK, DOCK2, RANBP1, FKBP5, CDC25A, AK6, MAPK9, HBZ, MAPK15, CXCR2, MICA, MACROH2A1, APRT, MBP, MAT2A, CCR7, TNS1, BTNL9, USP11, PXN, CFL1, SNRPE,
RBM25, SRSF5, SIGLEC9, ADAM17, PDE4A, PRAP1, NMT1, STAT6, CLNS1A, IRF1, SIGLEC14, MAP4K5, EPHB6, GNG12, DMWD, SP1, PSMG1, SNRNP27, ID1, TBL1XR1, MAP4K2, MTMR1, MMP9, IKBKG, DIDO1,
CEACAM1, ARHGAP8, CCR4, POLD1, BATF, SLCO3A1, ALG3, NECTIN2, ELAVL1, LTF, GLYCAM1, MOAP1, PPAT, DOCK5, CHML, SNED1, PBX1, LIG4, CAMK4, PHB2, KLF2, SMARCA4, KRAS, BTN3A2, CDC50A,
TARS1, MIR17, SLURP1, SIRT2, MERTK, RAG1, TNFRSF13B, CD24, MIA2, FYB1, HLA-F, HCG4P11, H3-5, HLA-E, MAT2B, MAP4K1, PSEN1, C1R, EIF2AK2, CCL15, CD244, CD99, MKRN3, LDB3, ZNF195,
H2BC26, H2BC18, H2BC9, ZNF347, APOBEC3H, H2BC5, MAP2K4, NFATC1, PFKFB2, HCK, FLNB, CSK, HNF4A, CCR2, NAA20, H2BC1, RELB, DGKZ, GDI2, CYFIP2, KLRB1, WNT16, IL6R, PDPK1, PPP2R5C,
RNASEH2A, RORA, EGFR, MINK1, TSG101, ABL2, IGHV4-34, ITGAM, CARS1, H2BC7, H2BC4, CTLA4, FKBP4, IL15, GIN1, MAPK11, THAP1, ADAM7, ADAR, GSK3B, DCXR, APOBEC3D, MIR187, VDAC1, GSTP1,
CXCL6, NFKBIL1, VAMP7, DNASE1L3, RGS16, IL4R, RPL23A, CD46, ZSCAN1, TRAF4, KDM1A, ST6GAL1, TSPAN7, ANXA6, ILF3, XIRP1, PKN1, LYL1, STMN1, PAX2, MICB, HNRNPA2B1, HNRNPA1, PHB1, MTX3,
ABCE1, CD72, SLC17A9, DPP9, B4GALT6, PTGER4, TMSB4X, TMEM53, PAEP, C1QBP, PEG10, APBA1, IGHV4-39, SLC28A2, IGLV7-43, EHMT2, NFIL3, NELFB, RAB5C, YWHAE, MAP3K20, PNMA6A, MUS81, CAMKV, TXNIP,
CNTLN, PACSIN2, RNLS, CSPG4, DOK1, PIGF, CCRL2, DNAJA1, EIF3I, LRP1B, SIGLEC10, MMP28, CILK1, NFKBIE, NKX6-1, SLC2A14, ITGA6, PIF1, BCL2L10, PPP1R13L, FUT8, PSMB8, ST6GAL2, HOXB8, GCAT,
CTU2, SLC1A7, RECQL4, DUSP1, RASA1, ADORA3, SLC4A3, AKAP1, ABCC4, MCM4, HOXB5, CLEC16A, MTHFD1, RCAN1, CCAR1, PRKAR2B, DCLRE1C, VRK1, TENT4A, PTPRA, MAML1, SDHC, DYNC1H1, SLC19A1, VPREB1,
ZFP36, EBF1, HECA, SLC28A1, CD74, CXCR5, GRIN3B, MAG, EHMT1, SLC14A2, MMUT, KAT5, MIR22, EED, IL1RN, CCT2, B3GALNT1, MAPRE1, UPP1, POU2AF1, AOX1, SDHD, SDHB, PIM2, SELENBP1,
CAND2, CST7, REV3L, DEK, UCK1, UCKL1, UCHL3, PLAGL1, DDN, PDS5B, MED28, PTPRF, GRM8, SCYL1, TXNRD3, HNRNPU, ASXL1, UCK2, TSC22D3, AKT1S1, YRDC, C4A, NUCKS1, ISG20, CLTA,
KDM1B, NCS1, RPP21, IL7R, CES1, SRSF4, CCNF, MRPL12, STARD3, IRF4, MTO1, NFYB, CACNA2D3, CSF3R, PTGDR, URI1, RBSN, HRK, APOBEC3B, HS6ST2, HINFP, PTGFR, DNAJB1, IGF2, BTG2,
GRIK4, IGBP1, STAT2, NME1, MMP25, GNB1, GUCA1B, MAPKAPK2, LGALS3, PROCR, HMGB2, HMGA1, PTPRCAP, SMAD7, SSB, EZH2, PPIF, MT4, PTPN22, SMARCA1, KCNK2, MGAT4C, MTRR, NT5C2, RRM1,
TLE3, AHCY, HINT1, CD8B, TIAL1, CISH, FDX1, RANGAP1, ESYT1, GSDME, SET, PDLIM7, CD1E, TNFRSF25, TYRO3, SFTPA2, CSNK2A1, FES, CHAT, FUT2, ABCA3, CIP2A, MMP16, TARS2, ABCB4,
ABCB7, UBIAD1, HLTF, CDK10, RERE, STAT5B, SYVN1, GNE, PRPS2, CPSF4, SOCS2, AKAP17A, SOS1, HIF1AN, MIR100, MSLN, KPNA2, RDH5, BOC, GRHL1, PRKACB, IFNA21, UTF1, NCOA1, PLA2G4A,
TKT, POLDIP3, TPI1, MED10, RAB11B, CYP51A1, ZFX, IFNA17, SCN3A, ALDH4A1, GUK1, RAN, PDE8A, HLA-G, TWIST2, HIVEP1, DHPS, ADAM10, CD151, TBX1, MTX1, AVP, PGLS, RFC2, RRAS,
GRIA4, RBMXL1, CXCL13, SUMO1, SLC67A1, CCL19, SFTPA1, HOXB7, MACROD1, MVP, CCR6, BCL2L2, CERS5, SFN, WNT10A, PFKFB1, F8A1, F8A2, DDX6, ATAD2, EEF2, SOCS3, MPIG6B, IRAG2, NDST1,
FUT1, COIL, HSPA6, HDAC3, XRCC4, IL32, ANP32A, KIR3DL3, MAN2C1, RAD21, MARS1, CD1C, CMPK1, DLK1, GNS, MGAT4B, TRIM45, KIF5B, FCHSD2, MYBL2, CFH, PARG, ASGR2, SCN8A, ST3GAL2,
PDZK1IP1, DGCR8, RBMX, TAGLN2, PICK1, BUB1, ASGR1, MIR146A, RNH1, GADD45B, UEVLD, MIR210, H1-3, IFNAR2, EHD1, CCL21, AK3, GHRH, MGAT4A, SARS1, CEACAM3, ISG15, BMX, SOX2, SLCO1A2,
SFMBT1, BCL10, FBXO17, MX1, CDC37, POLB, NCCRP1, EPHB4, NRAS, CCL20, RHOA, MCM8, DEDD, ZFYVE9, EIF5A, BBC3, LTB4R, CDKN1C, EP300, BCKDHB, NANOG, HOXB6, USH2A, ZMPSTE24, C3AR1,
IDI1, LOX, SLC11A1, TNFSF9, AGK, ETV4, CBFA2T3, TYROBP, TEP1, PDE7A, PDCD5, FUT3, GNGT1, PIAS2, ITGAX, MLLT1, PRDX6, SLC1A5, BTC, SH2D1A, LIG1, MADD, CACNA1B, SPI1, AMFR,
FBLIM1, CCR1, KIR3DL2, UBE2N, EEF1A2, GRM1, CDKN2C, PDE4C, ADAM8, RRM2B, CUL5, PTK2B, BCL2A1, CUL1, APOB, CALCA, PTGES3, CRAT, PLAUR, FER, TOX, HIVEP2, CHPF, IL1R1, KCP,
TNNT3, SLC17A8, FURIN, KMO, CNTN5, FAU, NUP214, HADHB, NPAT, UBC, POU4F3, NCOA3, BNIP1, CENPC, IL11, TICAM2, NAA50, FBXW7, MNT, A4GALT, EFNB1, TDG, RPS27A, TRAF1, AP1M2,
DFFB, EGR3, NFU1, TXNRD1, TRADD, CHRM2, MPZL1, AHRR, EFNB2, HAX1, HSD3B2, MAP1LC3B, EGLN2, WRNIP1, ABCC5, AKAP11, SLC30A5, OSGEP, ENDOG, EXOC6, ARHGDIB, DAP3, PDCL, E2F4, CD177,
E2F1, ITPA, WNT3A, SMAD6, RAPGEF1, AP2M1, PTK2, FANCB, ACAA1, SKP2, OPRPN, FKBP2, RHD, HEBP2, MARK3, PDCD11, CIITA, PEF1, TMC6, MAPT, CLCN3, SEPTIN9, SRP72, SLC45A2, TOMM40,
FANCD2, PAK1, KLK7, IFI35, BTD, MMP11, ART4, SLC6A7, UBB, SLPI, NAV3, RCC1, ZAP70, RPL35A, H1-5, SPG7, PPP1R14A, HMGA2, ATF1, DDX39A, PACSIN3, GRIA1, CDK18, PDE1B, PRTN3,
ID4, MAPKAPK3, GLRX3, APLNR, LEMD1, CCT6A, SEPSECS, F3, MCL1, SKAP2, TRAF2, PLEKHB1, STAC, SHB, MAPK7, CTSA, SKP1, GCA, ADSS2, AICDA, GRK2, RAB3A, PI4KB, AASDHPPT, ARPP21,
FBXO11, PCSK6, PGK1, MBD5, APOH, IL21R, ATG7, TNFAIP2, EGLN3, SERPINB6, KLRD1, PDE3B, FOLH1, TRPV5, YWHAZ, BNIP3, NFKB2, GYPA, TRAF6, FADS2, NONO, TIA1, SDC1, ENGASE, TNFRSF14,
HOMER3, C19orf48P, ABCB6, CD48, DICER1, SLC22A16, MCM5, RAP1GDS1, LGSN, C1QTNF5, CCNA2, RAP1B, LY6E, LIG3, TRPV6, SLC27A1, RAB27A, TSPAN1, FECH, PTGS2, EIF4B, FOSB, ST3GAL4, CCL4L2, GLUL,
SWAP70, CMIP, POLI, SLC30A4, PDCD6IP, PADI4, SCO2, AKR1C3, ANPEP, SERPING1, CCL4L1, EEF1A1P6, BTF3, BATF2, GRIN2B, PLAU, RBM8A, RALBP1, WWOX, JUNB, IL6ST, TNPO3, FCN1, CHST1, CPLX2,
CEBPE, NAAA, MAN2B1, BCAS3, FGR, ESPL1, MKI67, OGG1, SLC9A2, FAXDC2, SLC9A9, TSPAN8, PRKD1, CENPB, CXCR3, SP100, OGA, RACK1, ERV3-1, SERPINA4, THY1, RRM2, HSF1, TIMM8A, INA,
PDGFA, VIPR1, CDIPT, DAPP1, LY75, MIR181C, TFDP1, API5, CXCL5, SLC22A1, RAB2A, NDUFAB1, TGFA, CD79A, GLMN, CHRNA10, MAP2, PDXK, APCS, ACRV1, TPR, PRLR, INSL6, TRIM24, EPHA3,
ATG12, TAF15, APH1A, SMPD3, DDX1, SORBS1

Set: acute lymphoblastic leukemia cell line
Lymphocytic leukemia cell line that is marked by an abnormal increase in the number of lymphoblasts, that is characterized by rapid onset and progression of symptoms which include fever, anemia, pallor, fatigue, appetite loss, bleeding, thrombocytopenia, granulocytopenia, bone and joint pain, and enlargement of the lymph nodes, liver, and spleen, and that occurs chiefly during childhood. (BRENDA Tissue and Enzyme Source Ontology, BTO_0002144)
